Organism: Homo sapiens
Source: Harmonizome dataset GeneRIF Biological Term Annotations
Set type: biological term
Association: gene-biological term associations from literature-supported statements describing functions of genes
Measurement: association by literature curation

Genes (16):
- BDNF (brain derived neurotrophic factor)
- COMT (catechol-O-methyltransferase)
- HTR1B (5-hydroxytryptamine receptor 1B)
- WFS1 (wolframin ER transmembrane glycoprotein)
- ROBO2 (roundabout guidance receptor 2)
- FKBP5 (FKBP prolyl isomerase 5)
- NOS1 (nitric oxide synthase 1)
- AVPR1A (arginine vasopressin receptor 1A)
- ADRA2A (adrenoceptor alpha 2A)
- NPY (neuropeptide Y)
- SLC6A4 (solute carrier family 6 member 4)
- MAOA (monoamine oxidase A)
- DRD2 (dopamine receptor D2)
- DRD4 (dopamine receptor D4)
- SLC6A2 (solute carrier family 6 member 2)
- HTR2A (5-hydroxytryptamine receptor 2A)

Gene list: impulsive
